GO0043560 insulin receptor substrate binding
Rattus norvegicus, miEAA, miRWalk GO mature

microRNAs (3):
rno-miR-320-3p, rno-miR-133b-3p, rno-miR-378a-3p
